# Voltage-gated chloride channel subunits (CL-VG)

Organism: Drosophila melanogaster
Source: FlyBase gene groups

Clc plasma membrane chloride channel subunits (CLC-F) (1):
- ClC-a (Chloride channel-a)

Unclassified voltage-gated chloride channel subunits (CL-VG-U) (2):
- GPHR (Golgi pH Regulator)
- subdued (subdued)

Identifier: FBgg0000564
Parent terms: subgroup of Voltage-gated ion channel subunits (VGIC); subgroup of Chloride channel subunits (CLC)
Child terms with annotated genes: Clc plasma membrane chloride channel subunits (CLC-F) (1); Unclassified voltage-gated chloride channel subunits (CL-VG-U) (2)
